Disease: Thoracolumbar kyphosis
Species: Homo sapiens
Database: DisGeNET, all sources
UMLS: C1855418
Class: Anatomical Abnormality

Score 0.1 to 0.3 (5):
FLNB, GUSB, MAN2B1, NPR2, AMER1

Score below 0.1, mostly text-mined (8):
- CD6 (CD6 molecule)
- HLA-B (major histocompatibility complex, class I, B)
- IDUA (alpha-L-iduronidase)
- PDCD1 (programmed cell death 1)
- RPS27 (ribosomal protein S27)
- TTK (TTK protein kinase)
- MPEG1 (macrophage expressed 1)
- MIR155 (microRNA 155)
